microRNA set: TGF-beta signaling pathway
Species: Rattus norvegicus
Database: miEAA, KEGG mature

microRNAs (22):
rno-let-7a-5p, rno-miR-130a-3p, rno-miR-133a-5p, rno-miR-141-3p, rno-miR-146a-5p, rno-miR-18a-5p, rno-miR-200a-3p, rno-miR-21-5p, rno-miR-290, rno-miR-29a-3p, rno-miR-30a-5p, rno-miR-30b-5p, rno-miR-30c-5p, rno-miR-30e-5p, rno-miR-34a-5p, rno-miR-382-5p, rno-miR-494-3p, rno-miR-503-5p, rno-miR-7a-5p, rno-miR-7b, rno-miR-93-5p, rno-miR-99a-5p
